Disease: Wolman disease
Species: Homo sapiens
Database: Orphanet rare diseases and associated genes
Description: A severe form of lysosomal acid lipase deficiency characterized by rapidly progressive lipid accumulation in organs and tissues that presents in the neonatal or infantile period with massive hepatosplenomegaly, liver failure, diarrhea/steatorrhea and vomiting.
Identifier: ORPHA:75233
Parent terms: is a Lysosomal acid lipase deficiency

Associated genes (1):
- LIPA (lipase A, lysosomal acid type): disease-causing germline mutation(s) (loss of function), PMID:22227072 PMID:26225414
